# transcription coregulator activity

Organism: Mus musculus
Source: Gene Ontology annotations
Aspect: molecular function
Further genes annotated only to more specific terms: 394
Evidence codes: IBA biological aspect of ancestor; IDA direct assay; IEA electronic annotation; IGI genetic interaction; IMP mutant phenotype; IPI physical interaction; ISO sequence orthology; ISS sequence or structural similarity; TAS traceable author statement

A transcription regulator activity that modulates the transcription of specific gene sets via binding to a DNA-binding transcription factor at a specific genomic locus, either on its own or as part of a complex. Coregulators often act by altering chromatin structure and modifications. For example, one class of transcription coregulators modifies chromatin structure through covalent modification of histones. A second class remodels the conformation of chromatin in an ATP-dependent fashion. A third class modulates interactions of DNA-bound DNA-binding transcription factors with other transcription coregulators.

Genes annotated directly (36):
- Aebp2 (AE binding protein 2): enables, IDA PMID:10329662; IMP PMID:10329662
- Aip (aryl-hydrocarbon receptor-interacting protein): enables, IPI with Ahr PMID:9083006
- Arid3a (AT-rich interaction domain 3A): enables, IDA PMID:15456761; IDA (has input Igh-VS107) PMID:21955986
- Atf7ip (activating transcription factor 7 interacting protein): enables, IBA; IEA
- Bmal1 (basic helix-loop-helix ARNT like 1): enables, IDA (has input Cebpa; directly positively regulates DNA-binding transcription activator activity, RNA polymerase II-specific) PMID:26166747; IDA (occurs in white adipocyte) PMID:36977414
- Brd4 (bromodomain containing 4): enables, ISS; ISO
- Cited2 (Cbp/p300-interacting transactivator, with Glu/Asp-rich carboxy-terminal domain, 2): enables, TAS PMID:11823447
- Ddx1 (DEAD box helicase 1): enables, ISS; IEA; ISO
- Ddx5 (DEAD box helicase 5): enables, IDA PMID:15464984
- Foxp3 (forkhead box P3): enables, IDA PMID:31776512
- Hcfc2 (host cell factor C2): enables, IMP (part of regulation of transcription by RNA polymerase II) PMID:28970238
- Ifi204 (interferon activated gene 204): enables, IGI with Bmp2 PMID:15557274
- Kdm3a (lysine (K)-specific demethylase 3A): enables, IDA PMID:17991879; IBA
- Lmo4 (LIM domain only 4): enables, IBA; IEA
- Lpxn (leupaxin): enables, IDA PMID:18497331; IBA; IEA; ISO
- Med1 (mediator complex subunit 1): enables, IEA; ISS; IBA; ISO
- Med14 (mediator complex subunit 14): enables, IEA; IBA; ISO
- Med17 (mediator complex subunit 17): enables, IEA; IBA; ISO
- Med24 (mediator complex subunit 24): enables, IBA; IEA; ISO
- Med26 (mediator complex subunit 26): enables, ISS; IBA; IEA; ISO
- Med30 (mediator complex subunit 30): enables, IBA; IEA; ISO
- Med4 (mediator complex subunit 4): enables, IEA; IBA; ISO
- Mta2 (metastasis-associated gene family, member 2): enables, IDA PMID:20636338
- Nfkb1 (nuclear factor of kappa light polypeptide gene enhancer in B cells 1, p105): enables, IDA PMID:15618216
- Nfkbiz (nuclear factor of kappa light polypeptide gene enhancer in B cells inhibitor, zeta): enables, IDA PMID:15618216
- Nrg1 (neuregulin 1): enables, ISO PMID:15073182
- Nsd1 (nuclear receptor-binding SET-domain protein 1): enables, IDA PMID:9628876; ISS; IEA; ISO
- Pir (pirin): enables, ISS; IBA; IEA; ISO
- Ppargc1a (peroxisome proliferative activated receptor, gamma, coactivator 1 alpha): enables, IDA (occurs in brown adipose tissue) PMID:19345188; IEA
- Ptpn14 (protein tyrosine phosphatase, non-receptor type 14): enables, ISS; IEA; ISO
- Rad54l2 (RAD54 like 2 (S. cerevisiae)): enables, IDA PMID:15199138; IBA
- Raly (hnRNP-associated with lethal yellow): enables, IMP PMID:27251289
- Sqstm1 (sequestosome 1): enables, TAS PMID:10458914
- Tdg (thymine DNA glycosylase): enables, IGI with Myocd PMID:18945672; IGI with Mrtfa PMID:18945672; IGI with Mrtfb PMID:18945672
- Thrap3 (thyroid hormone receptor associated protein 3): enables, IBA; IEA; ISO
- Zbtb46 (zinc finger and BTB domain containing 46): enables, IDA PMID:35831503

Genes annotated directly: enables, IBA (59):
- Aff4 (AF4/FMR2 family, member 4)
- Gmnc (geminin coiled-coil domain containing)
- Prdm16 (PR domain containing 16)
- Tcerg1 (transcription elongation regulator 1 (CA150))
- Bclaf1 (BCL2-associated transcription factor 1)
- Zxdc (ZXD family zinc finger C)
- Gon4l (gon-4 like)
- Camta2 (calmodulin binding transcription activator 2)
- Jmjd1c (jumonji domain containing 1C)
- Kdm3b (KDM3B lysine (K)-specific demethylase 3B)
- Rai1 (retinoic acid induced 1)
- Trim66 (tripartite motif-containing 66)
- Akirin2 (akirin 2)
- Phf10 (PHD finger protein 10)
- Gtf2a1l (general transcription factor IIA, 1-like)
- Hmga1 (high mobility group AT-hook 1)
- Smarcd1 (SWI/SNF related BAF chromatin remodeling complex subunit D1)
- Rybp (RING1 and YY1 binding protein)
- Smarcd3 (SWI/SNF related BAF chromatin remodeling complex subunit D3)
- Mcidas (multiciliate differentiation and DNA synthesis associated cell cycle protein)
- Zfp653 (zinc finger protein 653)
- Camta1 (calmodulin binding transcription activator 1)
- Npat (nuclear protein in the AT region)
- Aff2 (AF4/FMR2 family, member 2)
- Smarcd2 (SWI/SNF related BAF chromatin remodeling complex subunit D2)
- Gtf2a1 (general transcription factor II A, 1)
- Hmga2 (high mobility group AT-hook 2)
- Akirin1 (akirin 1)
- Tcerg1l (transcription elongation regulator 1-like)
- Hr (Hr, lysine demethylase and nuclear receptor corepressor)
- Bclaf3 (Bclaf1 and Thrap3 family member 3)
- Med29 (mediator complex subunit 29)
- Baz2a (bromodomain adjacent to zinc finger domain, 2A)
- Aff3 (AF4/FMR2 family, member 3)
- Ldb2 (LIM domain binding 2)
- Mamstr (MEF2 activating motif and SAP domain containing transcriptional regulator)
- Leo1 (Leo1, Paf1/RNA polymerase II complex component)
- Aff1 (AF4/FMR2 family, member 1)
- Dpf1 (double PHD fingers 1)
- Mtdh (metadherin)
- Yaf2 (YY1 associated factor 2)
- Gmnn (geminin)
- Trim33 (tripartite motif-containing 33)
- Zxdb (zinc finger, X-linked, duplicated B)
- Ldb1 (LIM domain binding 1)
- Gps2 (G protein pathway suppressor 2)
- Atf7ip2 (activating transcription factor 7 interacting protein 2)
- Kat7 (K(lysine) acetyltransferase 7)
- Dpf2 (double PHD fingers 2)
- Kat6b (K(lysine) acetyltransferase 6B)
- Med21 (mediator complex subunit 21)
- Pbxip1 (pre B cell leukemia transcription factor interacting protein 1)
- Daxx (Fas death domain-associated protein)
- Ccar2 (cell cycle activator and apoptosis regulator 2)
- Ccar1 (cell division cycle and apoptosis regulator 1)
- Kat6a (K(lysine) acetyltransferase 6A)
- Ewsr1 (Ewing sarcoma breakpoint region 1)
- Fus (fused in sarcoma)
- Baz2b (bromodomain adjacent to zinc finger domain, 2B)

Genes annotated directly: enables, IEA; ISO (8):
Med13, Trp53bp1, Calcoco1, Wwtr1, Yap1, Btaf1, Kat2b, Med12

Genes annotated directly: enables, ISO (8):
- Bcl11a (BCL11 transcription factor A)
- Dhx9 (DExH-box helicase 9)
- Muc1 (mucin 1, transmembrane)
- Trrap (transformation/transcription domain-associated protein)
- Zfp747 (zinc finger protein 747)
- Zfp747l1 (zinc finger protein 747 like 1)
- Zfp764 (zinc finger protein 764)
- Zfp764l1 (zinc finger protein 764 like 1)

Genes annotated directly: enables, IEA (22):
- Med7 (mediator complex subunit 7)
- Crebbp (CREB binding protein)
- Med10 (mediator complex subunit 10)
- Med6 (mediator complex subunit 6)
- Ppargc1b (peroxisome proliferative activated receptor, gamma, coactivator 1 beta)
- Ep300 (E1A binding protein p300)
- Med31 (mediator complex subunit 31)
- Med12l (mediator complex subunit 12-like)
- Ankrd1 (ankyrin repeat domain 1)
- Med15 (mediator complex subunit 15)
- Med20 (mediator complex subunit 20)
- Med22 (mediator complex subunit 22)
- Gm61617
- Nrip1 (nuclear receptor interacting protein 1)
- Med13l (mediator complex subunit 13-like)
- Pprc1 (peroxisome proliferative activated receptor, gamma, coactivator-related 1)
- Trim28 (tripartite motif-containing 28)
- Med9 (mediator complex subunit 9)
- Med19 (mediator complex subunit 19)
- Bcl3 (B cell leukemia/lymphoma 3)
- Med11 (mediator complex subunit 11)
- Gm61616

Genes annotated directly: enables, IEA; IBA (5):
Supt20, Med8, Nab1, Med18, Nab2

Identifier: GO:0003712
Synonyms: transcription cofactor activity; transcription coreceptor activity; transcriptional co-regulator
Parent terms: is a transcription regulator activity
Child terms with annotated genes: transcription coactivator activity (282); transcription corepressor activity (210)
